Organism: Caenorhabditis elegans
Source: Alliance of Genome Resources curated wild-type expression

Genes expressed here (2):
- egl-18 (Putative transcription factor egl-18): (Nematoda Life Stage, in situ reporter) PMID:11532911
- elt-6 (Transcription factor elt-6): (Nematoda Life Stage, in situ reporter) PMID:11532911

Structure: MSppaapa
embryonic cell
Identifier: WBbt:0006154
Parent terms: is a apoptotic cell; is a embryonic cell
